Abnormal brain FDG positron emission tomography
Homo sapiens, DisGeNET, all sources

UMLS: C4022798
Class: Anatomical Abnormality

Score 0.1 to 0.3 (18):
CHD2, GRN, KCNJ11, MAPT, NF2, PDGFB, PSEN1, SLC6A1, SMARCB1, ABCC8, VCP, SQSTM1, CHMP2B, COQ2, SUFU, TREM2, TMEM106B, C9orf72
